Curated Gene Ontology annotations of one organism
Evidence codes: EXP inferred from experiment; IDA direct assay

host cell cytoplasm (cellular component, GO:0030430)
- cdiA (16S rRNA endonuclease CdiA): located in, IDA PMID:24657090

RNA endonuclease activity (molecular function, GO:0004521)
- cdiA: enables, IDA PMID:24657090

UDP-N-acetylglucosamine 1-carboxyvinyltransferase activity (molecular function, GO:0008760)
- murA (UDP-N-acetylglucosamine 1-carboxyvinyltransferase): enables, EXP PMID:20392080; enables, EXP PMID:22378791

Organism: Enterobacter cloacae subsp. cloacae ATCC 13047
